positive regulation of phospholipid transport (GO:2001140)
Homo sapiens, miEAA, GO Annotations indirect mature

microRNAs (60):
- hsa-miR-548az-5p
- hsa-miR-625-3p
- hsa-miR-548n
- hsa-miR-8054
- hsa-miR-20a-5p
- hsa-miR-3163
- hsa-miR-548y
- hsa-miR-548ap-5p
- hsa-miR-548c-3p
- hsa-miR-218-5p
- hsa-miR-548ak
- hsa-miR-133a-3p
- hsa-miR-7158-5p
- hsa-miR-548a-5p
- hsa-miR-335-5p
- hsa-miR-181a-5p
- hsa-miR-4492
- hsa-miR-595
- hsa-miR-92b-3p
- hsa-miR-410-3p
- hsa-miR-548t-5p
- hsa-miR-648
- hsa-miR-548ad-5p
- hsa-miR-3652
- hsa-miR-409-5p
- hsa-miR-548ae-5p
- hsa-miR-548h-5p
- hsa-miR-548as-5p
- hsa-miR-5590-3p
- hsa-miR-106b-3p
- hsa-miR-548au-5p
- hsa-miR-548c-5p
- hsa-miR-559
- hsa-miR-193b-3p
- hsa-miR-548av-5p
- hsa-miR-548ab
- hsa-miR-548k
- hsa-miR-548d-5p
- hsa-miR-548w
- hsa-miR-548ay-5p
- hsa-miR-23b-3p
- hsa-miR-548i
- hsa-miR-548j-5p
- hsa-miR-5001-5p
- hsa-miR-548o-5p
- hsa-miR-548b-5p
- hsa-miR-4446-3p
- hsa-miR-548l
- hsa-miR-580-5p
- hsa-miR-181c-5p
- hsa-miR-4430
- hsa-miR-92a-3p
- hsa-miR-548ar-5p
- hsa-miR-4498
- hsa-miR-193a-3p
- hsa-miR-548bb-5p
- hsa-miR-548am-5p
- hsa-miR-548aq-5p
- hsa-miR-142-5p
- hsa-miR-762
